Organism: Homo sapiens
Source: Harmonizome
Chemical-gene interactions curated from literature

## diphenylguanidine
Genes: KCNH2, SLC22A2

## stevioside
Genes: ACHE

## Ketocholesterols
Genes: HMGCR

## SB 269970
Genes: HTR7

## propionaldehyde
An aldehyde that consists of ethane bearing a formyl substituent. The parent of the class of propanals. (Chemical Entities of Biological Interest Ontology, CHEBI_17153)
Genes: AKR1B1, ALDH1A1, ALDH1B1, ALDH2, ALDH3A1, SLC2A1

## terconazole
Genes: SLC22A2

## SB 290157
Genes: C3AR1, IL4

## benzyloxyresorufin
Genes: CYP1A2, CYP2B6

## artemisin
A sesquiterpenoid that has formula C15H18O4. (Chemical Entities of Biological Interest Ontology, CHEBI_2852)
Genes: CYP1A2

## oncrasin-1
Genes: KRAS

## Carbapenems
The class of beta-lactam antibiotics that whose members have a carbapenem skeleton which is variously substituted at positions 3, 4, and 6. (Chemical Entities of Biological Interest Ontology, CHEBI_46633)
Genes: APEH

## hexylglutathione
Genes: GGT1, GSTA1, GSTM2, GSTP1

## A 77636
Genes: DRD1

## 4-aminobenzamide
Genes: BCL2L1, MMP9

## Guaiacol
Genes: ALB, CA1, CA2

## Meperidine
Genes: CES1, CES2

## 4,5-dichlorocatechol
Genes: CASP3

## cinitapride
Genes: CYP2C8, CYP3A4

## N-(3,5-dichlorophenyl)succinimide
A pyrrolidine that has formula C10H7Cl2NO2. (Chemical Entities of Biological Interest Ontology, CHEBI_7087)
Genes: SCGB2A1

## phytoene
An acyclic carotene that has formula C40H64. (Chemical Entities of Biological Interest Ontology, CHEBI_26119)
Genes: ESR1, ESR2

## dehydroevodiamine
Genes: ACHE

## Terpenes
A hydrocarbon of biological origin having carbon skeleton formally derived from isoprene [CH2=C(CH3)CH=CH2]. (Chemical Entities of Biological Interest Ontology, CHEBI_35186)
Genes: BDNF, CDKN1B, NTRK2, RB1, SLC6A2, SLC6A3

## 2-pentenal
An enal consisting of pent-2-ene having an oxo group at the 1-position (Chemical Entities of Biological Interest Ontology, CHEBI_61722)
Genes: AKR1B1, PTGR1

## 18-methoxycoronaridine
Genes: KCNH2, SCN5A

## acetophenone
A methyl ketone that is acetone in which one of the hydrogens of the methyl group has been replaced by a phenyl group. (Chemical Entities of Biological Interest Ontology, CHEBI_27632)
Genes: ALDH2, ALPP

## nitroflurbiprofen
A carboxylic ester obtained by formal condensation of the carboxy group of flurbiprofen with the free hydroxy group of 4-(nitrooxy)butanol. It is a non-steroidal anti-inflammatory agent showing inhibitory effects against the cyclooxygenases COX1 and COX2. (Chemical Entities of Biological Interest Ontology, CHEBI_77428)
Genes: IL1B, MPO, NOS2, RELA, TNF

## wuzi yanzong
Genes: AKT1, CHUK, IKBKB, NFKBIA, NOS2, PTGS2

## 4-nitrocatechol
A member of the class of catechols that is benzene-1,2-diol substituted by a nitro group at position 4.It is the by-product of the hydroxylation of p-nitrophenol. (Chemical Entities of Biological Interest Ontology, CHEBI_16318)
Genes: COMT

## BPDE-II
Genes: PARP1

## VUF 5455
Genes: ADORA1, ADORA3


Collection: CTD Gene-Chemical Interactions
